# FU97 STOMACH

Organism: Homo sapiens
Source: Enrichr library Cancer Cell Line Encyclopedia
Set type: genes highly expressed in a cancer cell line relative to other lines
Resource: https://portals.broadinstitute.org/ccle/home

Genes (362):
MOGAT1, SIX5, LOC286059, HP, CLEC2L, LOC400548, LPCAT3, COLEC11, BEAN1, RAMP2, TM4SF4, HYAL1, SLC2A9, PTGDR2, SYTL5, EXOSC10, KIF25-AS1, LOC100507288, NPIPB15, OPA3, LINC00261, APOA1, NPC1L1, PEX14, MBL2,
F11, ORM2, GYG2, ARSL, AFP, LGI2, SERPINA6, PHOSPHO1, CA5A, SERPINF2, HIC2, FAM186A, F7, LOC388588, GATA4, BABAM1, LOC100506034, GLTPD2, ATP2B2, FGA, OR1J4, ZDHHC19, SYT12, HPX, LOC645722,
MVD, CLDN19, MBD2, TREX2, EMC8, UPK3A, LOC100128750, LOC100499489, FLJ35946, GPR156, RASGEF1A, FGG, SHE, LINC02905, GLYCTK, DNAH8, CYP3A7, BEST4, TRIM31, CMTM1, FAM151A, NR1H4, ONECUT1, NMNAT1, SLC25A18,
SERPINA4, LOC100506172, PEG3-AS1, MST1, LOC100506358, AMHR2, TMEM176B, HNF4A, LRFN2, ABCA17P, BRICD5, LOC100128840, TBX1, SNAI3-AS1, PECAM1, DLK1, CTSE, MIIP, ABCC6, FOXJ1, ITIH3, BPI, TAT, SFRP5, MYLK3,
POLR2C, STGC3, PROC, NR6A1, UBE2U, EPO, GPC3, IGSF1, NR5A2, IHH, ZNF444, SOX18, LOC723809, GAL3ST1, CD207, GLUD2, NR0B2, NPAS1, NR5A1, ECHDC3, CCL20, CCDC141, WDR59, SEMA4G, LOC100505565,
PGLYRP2, FAM163A, GCM2, VTN, SLC7A10, EXOC3L4, LPAR2, HRG, SEMA3G, SMIM7, HJV, APOB, CCR6, COL26A1, LBX1-AS1, SLC22A3, MEIOB, SLC38A3, FZD4, LINGO1, AKR1D1, CD7, LIFR, YPEL2, HABP2,
SOAT2, TDRD9, LIPC, LINC00470, RBP5, LOC100287366, TMEM176A, HGC6.3, SALL4, PAQR9, GJB1, LOC100128893, FRAT1, HSD11B2, HSD17B2, ENTPD5, CTNNBIP1, SHBG, LTB4R2, BIN1, TSPAN9, FTCD, UPB1, LOC100506219, HRC,
LOC100132234, TMEM86B, ACVR1B, PDX1, PTPRH, WDR81, IHO1, FKBP6, SERPINF1, NRGN, APOC3, FABP1, COL2A1, EPS8L3, C2orf72, FZD5, SLC7A9, AGMAT, CLDN6, APOA2, LGALS2, DUSP13B, C5orf58, CD248, TRIM50,
AMT, LOC100507392, NAT8B, HPN, RND1, KIAA2013, OTC, PGC, CEBPA, APOM, TAFA4, SSUH2, THBS4, C19orf81, BRDT, LINC01558, SARDH, LRIT1, NKD2, FURIN, CLCN6, NAT8, ITPKA, ORM1, CA4,
NAA60, CRABP1, CX3CL1, SPSB4, TTR, THPO, SHH, ASGR1, HACL2, VPS53, RTN4RL1, F10, COX6A2, PEG3, MASP1, MMP15, TMEM37, DNAJB8, TRIM15, LINC00862, ITIH2, AQP10, HDHD5-AS1, SPATA45, NEU4,
PALM3, LOC619207, AFG2B, SULT1A2, SLC34A1, RPS6KA3, SLC39A5, RBP7, AGXT, MOGAT3, A1CF, PDCD1, PSAPL1, ESPN, FGFR4, SLC51B, CREB3L3, SERPIND1, TF, SRMS, LZIC, ASGR2, NR1I3, SERPING1, LOC100506380,
MTG2, APOH, TMEM212, HPR, LOC100505727, AGT, LTB, LOC731779, LOC100132735, MTTP, SCGB1C1, SERPINA5, ECSCR, KIF12, ALG12, ISX, MLN, AKAP14, ADGRD1, GATA5, F2, AHSG, KLB, GLT1D1, APOC1,
OR2W1, QPCTL, FOXA3, LOC100133308, RGN, TTN, PAH, TTYH1, LINC00615, VWCE, TSPAN18, KNG1, OXT, NR2C2AP, ESAM, OCEL1, TM4SF5, RILP, GCKR, UROC1, FBXO2, PROZ, ADAMTS9-AS1, PCK1, LCMT1,
APOE, LOC388630, RBP4, CCR10, PNMA3, GJA4, DACT2, DEFB1, PASD1, REX1BD, FETUB, AMBP, GFRA3, PLA2G12B, LOC100506622, DNASE1L3, GALR2, UBIAD1, SERPINA1, CHST13, ETV2, XK, SLC30A10, WWC2-AS2, PKD1L1,
DBH-AS1, SERPINC1, HAMP, ZNF423, SRGAP3-AS2, CLN3, ALPK3, LIN28A, LOC284804, SEPHS2, DUSP9, SLC19A3
